Organism: Homo sapiens
Source: Harmonizome dataset Pathway Commons Protein-Protein Interactions
Set type: interacting protein
Association: protein-protein associations from low-throughput or high-throughput protein-protein interaction data
Measurement: association by data aggregation

Genes (72):
SAA4 IGF1 LTBP4 IGLL1 FGA APOL1 CLU FN1 ALB CDH12 PDPK1 TTN TGM4 SLC6A9 IGHG1 AOAH CTR9 APOA1 IGFALS KRT7 QTRT2 IGLC1 KLK3 RFX7 SMAD2
SLC48A1 ELN KRT6A ADRA1B SCAF1 SMAD3 BAZ1B RUNX1 IGFBP5 CP KRT14 KRT1 TTR PLG KRT16 SKIL OR8D2 FGFR1 IGFBP4 ICAM4 HBB ATF7IP SETDB2 TIAM1 KRT9
FASN PRG2 H2AX SMAD9 SERPIND1 IGF2 PNMA2 TNNI3 KRT5 KRT10 ACP3 IGHM APOC1 RTKN2 HBA2 ELAVL1 OR5H6 ARMC2 NUP214 TNS3 IGKC C3

Gene list: PAPPA
pregnancy-associated plasma protein A, pappalysin 1. This gene encodes a secreted metalloproteinase which cleaves insulin-like growth factor binding proteins (IGFBPs). It is thought to be involved in local proliferative processes such as wound healing and bone remodeling. Low plasma level of this protein has been suggested as a biochemical marker for pregnancies with aneuploid fetuses. [provided by RefSeq, Jul 2008] (NCBI Entrez Gene Database, 5069)
Link: http://www.ncbi.nlm.nih.gov/gene/5069
